Organism: Bos taurus
Source: Gene Ontology annotations
Aspect: cellular component
Evidence codes: IBA biological aspect of ancestor; IEA electronic annotation; ISS sequence or structural similarity

Genes annotated directly (6):
- SF3B2 (splicing factor 3b subunit 2): part of, IBA; IEA
- HTATSF1 (HIV-1 Tat specific factor 1): part of, IBA; IEA
- SNRPB (small nuclear ribonucleoprotein polypeptides B and B1): part of, IEA; ISS
- SF3A2 (splicing factor 3a subunit 2): part of, IEA
- LOC112445002 (HIV Tat-specific factor 1): part of, IBA; IEA
- SNRPB2 (small nuclear ribonucleoprotein polypeptide B2): part of, IEA

Genes annotated directly: part of, IBA (5):
- CWC22 (CWC22 spliceosome associated protein homolog)
- CWC25 (CWC25 spliceosome associated protein homolog)
- MFAP1 (microfibril associated protein 1)
- RNF113A (ring finger protein 113A)
- YJU2B (YJU2 splicing factor homolog B)

Genes annotated directly: part of, ISS; IEA (4):
- SF3B3 (splicing factor 3b subunit 3)
- SF3A1 (splicing factor 3a subunit 1)
- SNRPD2 (small nuclear ribonucleoprotein D2 polypeptide)
- SF3B5 (splicing factor 3b subunit 5)

Genes annotated directly: part of, ISS (4):
SNRPF SNRPD1 SNRPG SNRPE

Further genes annotated to more specific terms (60):
- SART1 (spliceosome associated factor 1, recruiter of U4/U6.U5 tri-snRNP)
- TFIP11 (tuftelin interacting protein 11)
- LSM4 (LSM4 homolog, U6 small nuclear RNA and mRNA degradation associated)
- PPIL1 (peptidylprolyl isomerase like 1)
- SF3B1 (splicing factor 3b subunit 1)
- SNRPC (small nuclear ribonucleoprotein polypeptide C)
- SNRPN (small nuclear ribonucleoprotein polypeptide N)
- YJU2 (YJU2 splicing factor homolog)
- PPIL4 (peptidylprolyl isomerase like 4)
- LSM8 (LSM8 homolog, U6 small nuclear RNA associated)
- CIRSR (corepressor of RBPJ and splicing regulator)
- WBP4 (WW domain binding protein 4)
- BUD13 (BUD13 homolog)
- EIF4A3 (eukaryotic translation initiation factor 4A3)
- PRPF40A (pre-mRNA processing factor 40 homolog A)
- XAB2 (XPA binding protein 2)
- LUC7L (LUC7 like)
- LSM5 (LSM5 homolog, U6 small nuclear RNA and mRNA degradation associated)
- MAGOHB (mago homolog B, exon junction complex subunit)
- CDC5L (cell division cycle 5 like)
- DHX8 (DEAH-box helicase 8)
- DHX38 (DEAH-box helicase 38)
- KIN (Kin17 DNA and RNA binding protein)
- LSM7 (LSM7 homolog, U6 small nuclear RNA and mRNA degradation associated)
- PRPF31 (pre-mRNA processing factor 31)
- SMU1
- MAGOH (mago homolog, exon junction complex subunit)
- SNRNP200 (small nuclear ribonucleoprotein U5 subunit 200)
- SNIP1 (Smad nuclear interacting protein 1)
- CASC3 (CASC3 exon junction complex subunit)
- CWC27 (CWC27 spliceosome associated cyclophilin)
- RBM22 (RNA binding motif protein 22)
- PPWD1 (peptidylprolyl isomerase domain and WD repeat containing 1)
- SNRNP70 (small nuclear ribonucleoprotein U1 subunit 70)
- DHX16 (DEAH-box helicase 16)
- FAM32A (family with sequence similarity 32 member A)
- PLRG1 (pleiotropic regulator 1)
- CWC15 (CWC15 spliceosome associated protein homolog)
- AQR
- PRPF19 (pre-mRNA processing factor 19)
- LSM3 (LSM3 homolog, U6 small nuclear RNA and mRNA degradation associated)
- PPIE (peptidylprolyl isomerase E)
- PRPF18 (pre-mRNA processing factor 18)
- NKAP (NFKB activating protein)
- LUC7L3 (LUC7 like 3 pre-mRNA splicing factor)
- WDR70 (WD repeat domain 70)
- SNU13 (small nuclear ribonucleoprotein 13)
- SYF2 (SYF2 pre-mRNA splicing factor)
- CRNKL1 (crooked neck pre-mRNA splicing factor 1)
- SNRNP40 (small nuclear ribonucleoprotein U5 subunit 40)
- PRPF4 (pre-mRNA splicing tri-snRNP complex factor PRPF4)
- CACTIN (cactin, spliceosome C complex subunit)
- ISY1 (ISY1 spliceosome associated protein)
- RBM8A (RNA binding motif protein 8A)
- EFTUD2 (elongation factor Tu GTP binding domain containing 2)
- PRPF6 (pre-mRNA processing factor 6)
- LOC107132556 (small nuclear ribonucleoprotein G-like)
- SNW1 (SNW domain containing 1)
- CDC40 (cell division cycle 40)
- PRPF38A (pre-mRNA processing factor 38A)

GO term: U2-type spliceosomal complex
Any spliceosomal complex that forms during the splicing of a messenger RNA primary transcript to excise an intron that has canonical consensus sequences near the 5' and 3' ends.
Identifier: GO:0005684
Synonyms: major (U2-type) spliceosomal complex; major spliceosomal complex
Parent terms: is a spliceosomal complex
Child terms with annotated genes: commitment complex (2); U2-type prespliceosome (13); U2-type precatalytic spliceosome (34); U2-type catalytic step 1 spliceosome (42); U2-type catalytic step 2 spliceosome (30); U2-type post-mRNA release spliceosomal complex (1); U2-type post-spliceosomal complex (1)
